# spinal muscular atrophy

Organism: Saccharomyces cerevisiae S288C
Source: Alliance of Genome Resources disease annotations
Evidence codes: IEA electronic annotation; IMP mutant phenotype; ISS sequence or structural similarity

A motor neuron disease that is a degenerative neuromuscular disease characterized by lower motor neuron degeneration associated with progressive muscle weakness and atrophy.

Associated genes (6):
- CCC2 (Cu(2+)-transporting P-type ATPase CCC2): implicated, IMP PMID:30038027; ISS based on ATP7A (Hsa) PMID:20170900; ISS based on ATP7A (Hsa) PMID:30038027
- GRS1 (glycine--tRNA ligase): implicated via orthology, IEA based on GARS1 (Hsa) | implicated, ISS based on GARS1 (Hsa) PMID:32181591; ISS based on GARS1 (Hsa) PMID:35332613
- GRS2 (putative glycine--tRNA ligase): implicated via orthology, IEA based on GARS1 (Hsa)
- SCS2 (phosphatidylinositol-binding protein SCS2): implicated via orthology, IEA based on VAPB (Hsa)
- SCS22 (phospholipid metabolism-regulating protein SCS22): implicated via orthology, IEA based on VAPB (Hsa)
- STE13 (Ste13p): implicated via orthology, IEA based on DPP6 (Hsa)

Further genes annotated to more specific terms (15):
- CAT5 (putative monooxygenase CAT5)
- DED81 (asparagine--tRNA ligase DED81)
- DYN1 (dynein heavy chain)
- ERG2 (C-8 sterol isomerase ERG2)
- HCS1 (ATP-dependent 5'-3' DNA helicase HCS1)
- MIX17 (Mix17p)
- PRE7 (proteasome core particle subunit beta 6)
- RTN2 (Rtn2p)
- SOR1 (L-iditol 2-dehydrogenase SOR1)
- SOR2 (L-iditol 2-dehydrogenase SOR2)
- UBA1 (E1 ubiquitin-activating protein UBA1)
- VPS54 (Vps54p)
- WRS1 (tryptophan--tRNA ligase WRS1)
- XYL2 (D-xylulose reductase XYL2)
- YVC1 (Yvc1p)

Identifier: DOID:12377
Synonyms: adult onset spinal muscular atrophy; bulbospinal neuronopathy; distal spinal muscular atrophy; hereditary motor neuronopathies; hereditary motor neuronopathy; myelopathic muscular atrophy
Parent terms: is a motor neuron disease; is a spinal cord disease
Child terms with annotated genes: childhood spinal muscular atrophy (1); Kennedy's disease (1); spinal muscular atrophy with lower extremity predominant (1); spinal muscular atrophy, Jokela type (1); autosomal dominant adult-onset proximal spinal muscular atrophy (2); X-linked distal spinal muscular atrophy 3 (1); autosomal recessive distal hereditary motor neuronopathy (7); autosomal dominant distal hereditary motor neuronopathy (5); scapuloperoneal spinal muscular atrophy (1); X-linked spinal muscular atrophy 2 (1)
